# motor neuron migration (GO:0097475)

Organism: Mus musculus
Source: miEAA, GO Annotations indirect mature

microRNAs (55):
- mmu-miR-106a-5p
- mmu-miR-1195
- mmu-miR-1199-5p
- mmu-miR-126a-3p
- mmu-miR-136-5p
- mmu-miR-145a-5p
- mmu-miR-146a-5p
- mmu-miR-150-5p
- mmu-miR-15a-5p
- mmu-miR-16-5p
- mmu-miR-17-3p
- mmu-miR-17-5p
- mmu-miR-1958
- mmu-miR-200a-3p
- mmu-miR-200c-3p
- mmu-miR-20a-5p
- mmu-miR-20b-5p
- mmu-miR-26a-5p
- mmu-miR-297b-3p
- mmu-miR-298-5p
- mmu-miR-29b-3p
- mmu-miR-3089-5p
- mmu-miR-30a-5p
- mmu-miR-30c-5p
- mmu-miR-323-3p
- mmu-miR-329-3p
- mmu-miR-335-3p
- mmu-miR-340-5p
- mmu-miR-34b-5p
- mmu-miR-362-3p
- mmu-miR-362-5p
- mmu-miR-376c-3p
- mmu-miR-381-3p
- mmu-miR-425-5p
- mmu-miR-466a-3p
- mmu-miR-466d-3p
- mmu-miR-466e-3p
- mmu-miR-466f-3p
- mmu-miR-466i-3p
- mmu-miR-466n-3p
- mmu-miR-467f
- mmu-miR-467g
- mmu-miR-499-5p
- mmu-miR-5135
- mmu-miR-539-3p
- mmu-miR-598-3p
- mmu-miR-669f-3p
- mmu-miR-669m-3p
- mmu-miR-709
- mmu-miR-743a-3p
- mmu-miR-743b-3p
- mmu-miR-758-3p
- mmu-miR-875-3p
- mmu-miR-9-5p
- mmu-miR-93-5p
